GO term: adenylate cyclase-inhibiting G protein-coupled receptor signaling pathway
Species: Bos taurus
Database: Gene Ontology annotations
Description: A G protein-coupled receptor signaling pathway in which the signal is transmitted via the inhibition of adenylyl cyclase activity and a subsequent decrease in the intracellular concentration of cyclic AMP (cAMP).
Identifier: GO:0007193
Synonyms: adenylate cyclase-inhibiting GPCR signaling pathway; G protein signaling, adenylate cyclase inhibiting pathway; G protein signaling, adenylyl cyclase inhibiting pathway; G protein signalling, adenylate cyclase inhibiting pathway; G protein signalling, adenylyl cyclase inhibiting pathway; G-protein signaling, adenylate cyclase inhibiting pathway
Parent terms: is a adenylate cyclase-modulating G protein-coupled receptor signaling pathway
Child terms with annotated genes: adenylate cyclase-inhibiting dopamine receptor signaling pathway (4); adenylate cyclase-inhibiting G protein-coupled glutamate receptor signaling pathway (7); adenylate cyclase-inhibiting G protein-coupled acetylcholine receptor signaling pathway (6); adenylate cyclase-inhibiting serotonin receptor signaling pathway (9); adenylate cyclase-inhibiting opioid receptor signaling pathway (1); adenylate cyclase-inhibiting adrenergic receptor signaling pathway (4)
Aspect: biological process
Evidence codes: IBA biological aspect of ancestor; IEA electronic annotation; ISS sequence or structural similarity

Genes annotated directly (5):
- CASR (calcium sensing receptor): involved in, ISS; IEA
- CORT (cortistatin): involved in, IBA; IEA
- CXCR4 (C-X-C motif chemokine receptor 4): involved in, IEA; ISS
- MTNR1A (melatonin receptor 1A): involved in, IBA; IEA
- OXTR (oxytocin receptor): involved in, ISS; IEA

Genes annotated directly: involved in, IBA (4):
GPR37L1, INSL3, PALM, PSAP

Genes annotated directly: involved in, IEA (22):
ADGRG3 ADGRG6 ADRA2B AKAP12 AKAP5 DRD4 GABBR2 GNAI1 GRM8 HRH4 HTR1B HTR1E HTR1F MCHR1 NMUR1 NPY NPY1R NPY2R PRKACA PTGER4 SMO TAAR1

Genes annotated directly: involved in, ISS (4):
- ADORA3 (adenosine A3 receptor)
- ADRB3 (adrenoceptor beta 3)
- LPAR1 (lysophosphatidic acid receptor 1)
- OPRM1 (opioid receptor mu 1)

Further genes annotated to more specific terms (21):
ADRA2A ADRA2C ADRB2 CHRM1 CHRM2 CHRM5 DRD2 DRD3 GNAO1 GRIK3 GRM2 GRM4 GRM5 GRM6 GRM7 HRH3 HTR1A HTR1D HTR5A OPRK1 TAAR8
